GO term: methionine synthase activity
Species: Gallus gallus
Database: Gene Ontology annotations
Description: Catalysis of the reaction: (6S)-5-methyl-5,6,7,8-tetrahydrofolate + L-homocysteine = (6S)-5,6,7,8-tetrahydrofolate + L-methionine.
Identifier: GO:0008705
Synonyms: 5-methyltetrahydrofolate-homocysteine S-methyltransferase activity; cobalamin-dependent methionine synthase activity
Parent terms: is a S-methyltransferase activity
Aspect: molecular function
Evidence codes: IBA biological aspect of ancestor; IEA electronic annotation

Genes annotated directly (1):
- MTR (5-methyltetrahydrofolate-homocysteine methyltransferase): enables, IEA; IBA
